Organism: Homo sapiens
Source: miEAA, miRWalk GO mature

microRNAs (29):
hsa-miR-193b-3p hsa-miR-26b-5p hsa-miR-21-5p hsa-miR-877-3p hsa-miR-671-5p hsa-miR-124-3p hsa-miR-197-3p hsa-miR-615-3p hsa-miR-23a-3p hsa-miR-320a-3p hsa-miR-17-5p hsa-miR-149-5p hsa-miR-1296-5p hsa-miR-106b-5p hsa-miR-148a-3p hsa-miR-34a-5p hsa-miR-93-3p hsa-miR-30c-5p hsa-miR-183-5p hsa-miR-222-3p hsa-miR-130b-3p hsa-miR-16-5p hsa-miR-92a-3p hsa-miR-26a-5p hsa-miR-484
hsa-miR-324-3p hsa-miR-125a-5p hsa-let-7b-5p hsa-miR-23b-3p

microRNA set: GO0043995 histone acetyltransferase activity h4 k5 specific
